Factor: dve (defective proventriculus)
Organism: Drosophila melanogaster
Source: ChIP-Atlas target genes
Method: ChIP-seq peaks within 1 kb of the transcription start site, averaged over public experiments; at most 1,000 genes are listed

Genes ranked by mean peak score (1000):
Hsp70Ba ave Rpn6 TAF1C-like MESK2 CG32939 CG18542 p24-2 Unc-115b CG46398 CG5916 Mic26-27 Capr CG1142 mtSSB eca RhoGAP93B Hacl RpL32 CG7943 dve CG1965 CG1105 Creld Nrg
janB janA Sry-beta Sry-alpha XNP CG5116 CG42488 CG31122 CG10864 kibra CG8613 rngo Cdc50 SCCRO4 Pex23 mnb CG6788 Prosalpha7 CG1671 pds5 Mppe Gp150 CG11857 mth Ptpmeg
PGAP3 Hsepi osa Pxt Dpit47 Adf1 Unc50 CG8043 CG11755 Coq7 MED7 Cap-H2 CG6325 Usp47 DnaJ-1 SMC1 Hsp68 CG9641 CG3165 wmd levy CG4502 nclb CG30016 CG30015
Epg5 jagn CG14441 CG14440 pug CG46459 CG14683 mi Ube3a RabX1 CG7600 eIF3c CCHa1-R Flo2 CG32590 Grx5 hdm Ykt6 snama CG13692 CG11885 CG30349 CCT8 Snx27 CG4281
CG14054 Sumo OstDelta CG14488 hts CalpA Pym CG9215 CG8097 eIF3f1 nsl1 c(3)G Acyp2 Rs1 CG30373 tHMG1 CG12096 CCT1 Bap60 Hsp110 CG9636 CG33722 CG18749 Oatp30B Vps36
Liprin-beta Usp5 BtbVII CG17129 CG42271 Pp2A-29B CSN8 Paip2 mute PIG-V spin a10 PRL-1 Fit2 EndoGI RhoGAP68F ND-SGDH PIG-C Dpm2 CG12016 CG5273 ORY Hsp70Ab Hsp70Aa RpS2
CG12163 His2B:CG33904 His2B:CG33898 His2B:CG33896 His2B:CG33894 His2B:CG33892 His2B:CG33890 His2B:CG33868 His2A:CG33865 His2A:CG33862 His2A:CG33850 His2A:CG33847 His2A:CG33844 His2A:CG33841 His2A:CG33838 His2A:CG33835 His2A:CG33832 His2A:CG33808 Tango6 Nak CG18596 Vps16A TrpRS Srp14 EloB
shtd CG6299 CG6294 PolA1 rux MCTS1 bun Mtch Mkp CG34140 His4:CG33909 His4:CG33905 His4:CG33903 His4:CG33901 His4:CG33889 His4:CG33887 His4:CG33885 His4:CG33883 His4:CG31611 His3:CG33866 His3:CG33863 His3:CG33860 His3:CG33857 His3:CG33854 His3:CG33851
His3:CG33848 His3:CG33845 His3:CG33842 His3:CG33839 His3:CG33836 His3:CG33833 His3:CG33830 His3:CG33827 His3:CG33824 His3:CG33821 His3:CG33818 His3:CG33815 His3:CG33812 His3:CG33809 His3:CG33806 His3:CG33803 His3:CG31613 udd Cul4 CG15362 CG15356 Smurf CG30105 row CG13096
rb CHOp24 gb CG5815 M6 Glg1 Ptp61F 312 Naa30A CG11409 Pvr Kyat Pif1B Pif1A CCT7 Rab30 Caper Sec24CD Pcif1 Cep135 lost CG9853 CG11030 pad SF2
Sec23 MTA1-like CG11964 sov mRpL42 PIG-N mrn CG12301 RpS13 U4-U6-60K CG7564 Ndfip Krn CG7484 FAM21 CG11180 Chc cyst viaf Pep Su(var)2-HP2 Sec61beta Nup358 CG2924 RpS10b
aurA CG3281 stx ras Mcm5 CaBP1 Art1 vimar CG3744 CG31381 CG30156 CG17002 CG15390 CG11089 Atxn7 sud1 PIG-S CG11168 Wdr33 CG2182 Sf3b1 Nle CG5004 Ino80 Aptx
PpD3 CG12948 eIF4E6 CG1951 HDAC6 CG9114 Zdhhc8 BCL7-like Coa8 CG14818 ATbp CG14657 Tfb1 Arc2 milt His2B:CG33910 His2B:CG33908 His2B:CG33906 His2B:CG33902 His2B:CG33900 His2B:CG33888 His2B:CG33886 His2B:CG33884 His2B:CG33882 His2B:CG33880
His2B:CG33878 His2B:CG33876 His2B:CG33874 His2B:CG33872 His2B:CG33870 Jwa Atf-2 shi Sf3a1 Irc gammaCOP ND-B14.5A jvl eff Bulli CG10147 RpL26 CG3902 Mms19 Kat60 Plap CG31922 CG5510 dome Ubqn
hfw Mur2B CG3740 Fibp Deaf1 pon Alms1a mRpL4 Nipsnap CG4440 Vps45 Tnpo-SR Snapin HemK2 CG9393 wac DIP2 fra Sirt7 CG4612 Brca2 tej Atx2 Ubc7 SMC3
Dbp45A CG13742 prg Agpat2 CNBP CG9849 l(3)73Ah CG32163 Mgat1 CG43308 PGAP5 CG4853 su(w[a]) Hil CG9945 Rrp40 Eno Klp67A CG4452 STUB1 IntS8 TTLL4A Spn Scsalpha1 CG7650
Rab35 Rab39 Pdp spas epsilonCOP Spec2 RpL13A Miro KFase Dph4 klar Lk CG34039 BORCS6 Regnase-1 Spx Rbcn-3A CG6761 CG16711 bigmax Hmu Idh3b Pex10 CG12099 Sik3
Sox14 Vps15 CG8420 Yip1d1 Sec61alpha Daxx CG3732 bsd asp Ubc6 Slbp Rpn2 omd flfl wake loco Kpc1 CG42542 CheA56a CG30122 Rab10 CG17068 mu2 Scm Dh44
Cnb GC1 CG12213 RNaseX25 CG9175 Vap33 ND-ASHI Fum1 CG12118 CG5757 CG5098 NiPp1 CG6805 aux CG31516 sw Rga Cubn2 CG14130 Atu btn Efa6 ssh alph Nmnat
CG31041 Spt3 DCAF12 drn l(2)k01209 cnk Taf7 EMC1 CG9135 CrebB Sirt4 CG4119 wfs1 Pop2 Nup133 Nph Nlp CG6928 Bka nanos CG11779 Atpalpha mib1 Upf1 CG8950
Mov10 Odj dUTPase Art8 RpL18A MESR4 RpS30 wapl CG15118 CG15111 PIG-U CG13097 IntS4 Zip99C CG7457 CG34133 smid SMSr IKKepsilon CG31678 CG30195 CG2852 foi GstO1 garz
CG8841 rut stl CycB TAF1B Invadolysin CG42759 Cap-D2 Bub3 gzl CkIalpha zf30C Rab21 Coa7 Atg14 sau CG15387 Usp1 Hcs HDAC3 CG45100 homer Liprin-alpha rump Tmem63
uno Sec3 COX7B fab1 CG33981 ast S unk ewg CG3777 CG14442 TfIIFalpha CG1024 msl-1 CG10336 CG9776 CG14645 mRpL17 hppy Tudor-SN CG34263 Ccdc85 CG15073 ArfGAP1 Usp7
EMC3 Dpy-30L1 scny Ppat-Dpck elm MED27 Tpr2 Apt1 rno mri CG9003 CG34228 mRpS17 Nop60B CG5174 Ttc19 Acn sra dgrn Sec20 Bin1 Girdin MnM wgn su(sable)
Dredd usp CG4313 Actn mRF1 corolla ND-24 CG9426 CG8617 Nup153 CG9784 inc CG14795 CG4707 CG42361 CG42360 Cul5 Bicra COX7A Arl2 fax Serinc Hsp60A pix bic
Srp68 CG17574 CG34409 Rpn10 Socs16D cm CG9044 sloth2 sloth1 Vps13D CG10973 RanBPM alpha-Catr Or9a Neb-cGP CG16787 sordd1 CG30389 Rrp46 Rab19 Irp-1B Lap1 Agps CG16952 CG4610
Alg9 bdg RfC3 Stt3B CG11839 heph CG2003 fy emb CG10038 Torsin Cbp80 side-VII Pnn Vps29 Tfb4 Polr2J CG15141 CG33695 HP4 CG8209 CG8405 UQCR-14 RtGEF La
tkv grsm Spc25 nonC CG17343 lolal CG10914 snf Cdk7 CG10347 ATP7 sav Ublcp1 CG8003 CG32066 fwe CkIIalpha-i1 boca Vps13 Rpe RpS28a Mgat2 Axn MrgBP Ggamma1
CG13751 Dpm3 kz fs(1)K10 NAT1 tyn qkr58E-2 qkr58E-1 Syx5 CG5861 Sar1 CG44774 Trp1 vers sofe CG2186 mip120 eIF1A Vps39 CG1407 CG12129 BubR1 SmD3 Oda Mapmodulin
Smg5 Ance GCS2beta CG5131 CG3760 CG30427 mbt jigr1 SERCA Cdk2 Ehbp1 CG4622 CG11413 Ccm3 CG6136 okr DIP-iota CG3558 CG34345 Xbp1 Sod2 Der-2 CG9406 Arp53D Top1
Hira mRpL37 Rbp1 Dys CycT Rad60 EloA Desat1 CG46427 CG17207 Sac1 Psf1 CG32318 ecd CG13806 fz4 mgr eIF2gamma Su(var)3-9 Set Irbp THG Rnmt brun CG2614
eIF3a bcn92 CG1074 myo ey Pde11 HSPC300 CG3163 CG15160 ssx hop chk Tim8 CG45092 Map205 MYPT-75D CG6845 Der-1 Cdep CG14270 CG10803 Vago CG2076 CG2224 CDase
Rme-8 MCU CG13912 beta-PheRS ms(3)K81 Rb97D CG5500 sip3 betaGlu Dci Lhr Bap55 Rrp6 CG33332 CG33331 Galphas E2f1 lmgB lmgA CG17834 kis PolD2 CG13933 Rpp25 CG17266
nmo Pop4 Nsun5 CG42359 PIG-F Lon Dus4 CG11342 gudu CG5149 Pi3K68D Prosbeta7 Mob2 mxc fmt blp Larp7 CG7376 CG5478 CG42788 CG8321 THADA Mfap1 Hers Papss
barc Aef1 RtcB Nmd3 Hip1 CG17776 Asator CG8578 ArgRS trus Aatf Ptpmeg2 CG3609 Fen1 Dek SmE CG34132 CkIIbeta CG32554 Polr1D cactin brat Pp4-19C ana2 CG10565
TER94 Ptp52F Lis-1 cpb yellow-f2 ari-2 Pax CG7488 CG13085 Alp12 pan Smyd5 RpL34a Patr-1 Oga bdwf Trmt61 RIOK2 GlnRS CG31493 CG14646 wcy chm ReepB CG4949
Spps CG14561 CG13609 l(3)psg2 Hsp83 CG14965 Crtc psidin PIG-L lilli NTPase tud pod1 C3G Rad51D CG8046 MICAL-like CG11267 tant kug Jon65Ai Tao Glos CG2938 sced
geminin CG9515 CG7326 Dora Syb a6 Rubicon CG1635 slo Ppox conv Sps1 Prtl99C CG42592 Atg16 mys fs(1)h ref(2)P kto Spag1 Rab7 Epp Sym Madm CG11403
Tsr1 RpS7 Anp CG15525 CG11504 Spred BEAF-32 Pi3K92E Lrrk scu Swt1 tio Trax Cog2 z kay boi Pcyt1 CG32313 CG31698 CG15404 grau SmB Pop1 Mlc-c
KdelR CG9346 PAN3 Cortactin CG32486 CG31106 Saysd1 AnxB9 mask Spase22-23 CG31431 CG31174 Acp95EF r2d2 Herp PI31 Gmd CG3792 CG7115 Rab2 Mob4 Atx-1 robo1 ncm Hmr
